phf1
Homo sapiens, Harmonizome dataset GeneRIF Biological Term Annotations

PHD finger protein 1. This gene encodes a Polycomb group protein. The protein is a component of a histone H3 lysine-27 (H3K27)-specific methyltransferase complex, and functions in transcriptional repression of homeotic genes. The protein is also recruited to double-strand breaks, and reduced protein levels results in X-ray sensitivity and increased homologous recombination. Multiple transcript variants encoding different isoforms have been found for this gene. [provided by RefSeq, May 2009] (NCBI Entrez Gene Database, 5252)

Set type: biological term
Association: gene-biological term associations from literature-supported statements describing functions of genes
Measurement: association by literature curation

Genes (6):
- EZH2 (enhancer of zeste 2 polycomb repressive complex 2 subunit)
- H3-4 (H3.4 histone, cluster member)
- JAZF1 (JAZF zinc finger 1)
- PHF1 (PHD finger protein 1)
- PHF19 (PHD finger protein 19)
- TP53 (tumor protein p53)
